# CDP-choline pathway

Organism: Drosophila melanogaster
Source: Gene Ontology annotations
Aspect: biological process
Evidence codes: IBA biological aspect of ancestor; IEA electronic annotation

The phosphatidylcholine biosynthetic process that begins with the phosphorylation of choline and ends with the combination of CDP-choline with diacylglycerol to form phosphatidylcholine.

Genes annotated directly (3):
- CG2201 (uncharacterized protein): involved in, IBA
- Pcyt2 (Phosphocholine cytidylyltransferase 2): involved in, IEA
- Pcyt1 (Phosphocholine cytidylyltransferase 1): involved in, IEA

Identifier: GO:0006657
Synonyms: Kennedy pathway; phosphatidylcholine biosynthesis from choline
Parent terms: is a phosphatidylcholine biosynthetic process
